# mitochondrial intermembrane space

Organism: Aspergillus nidulans FGSC A4
Source: Gene Ontology annotations
Aspect: cellular component
Evidence codes: IBA biological aspect of ancestor; IEA electronic annotation; ISS sequence or structural similarity

The region between the inner and outer lipid bilayers of the mitochondrial envelope.

Genes annotated directly (4):
- ccp1: located in, IEA; ISS
- hsp60 (chaperone ATPase hsp60): is active in, IEA
- cym1 (pitrilysin family metalloprotease cym1): located in, IEA; ISS
- ANIA_01093 (dynamin-related GTPase MGM1): located in, IEA | is active in, IEA

Genes annotated directly: located in, IEA (17):
- ANIA_02590 (FMN-dependent alpha-hydroxy acid dehydrogenase)
- ANIA_04424 (FMN-dependent alpha-hydroxy acid dehydrogenase)
- ANIA_06297 (cytochrome c oxidase assembly protein)
- tim13 (protein translocase subunit TIM13)
- dre2
- ANIA_07984 (FMN-dependent alpha-hydroxy acid dehydrogenase)
- tim10
- swoH
- cox23
- ptcF (type 2C protein phosphatase PTC5)
- ANIA_10879 (holocytochrome c synthase CYC3)
- ANIA_03027 (flavin-linked sulfhydryl oxidase)
- ANIA_10525 (uncharacterized protein)
- ANIA_05146 (FMN-dependent alpha-hydroxy acid dehydrogenase family protein)
- adk1 (adenylate kinase ADK1)
- ANIA_03901 (L-lactate dehydrogenase (cytochrome))
- ANIA_11377 (NADH dehydrogenase)

Genes annotated directly: is active in, IBA (4):
ANIA_10622, ANIA_10718, ANIA_11041, mia40

Genes annotated directly: is active in, IBA | located in, IEA (7):
- ANIA_04295 (putative mitochondrial protein sorting (Msf1))
- ANIA_04863 (copper metallochaperone COX17)
- ANIA_05008 (cytochrome c oxidase subunit 6B family protein)
- ANIA_05497 (3,4-dihydroxy-2-butanone-4-phosphate synthase RIB3)
- ANIA_10178 (uncharacterized protein)
- ANIA_10983 (MSF1 domain protein)
- cycA

Further genes annotated to more specific terms (1):
tim9

Identifier: GO:0005758
Synonyms: mitochondrial envelope lumen
Parent terms: is a organelle envelope lumen; part of mitochondrial envelope
Child terms with annotated genes: mitochondrial intermembrane space chaperone complex (3)
